Organism: Homo sapiens
Source: miEAA, NPInter mature

microRNAs (5):
hsa-miR-1197, hsa-miR-3167, hsa-miR-374c-5p, hsa-miR-655-3p, hsa-miR-876-5p

microRNA set: NONHSAG041565
